Organism: Homo sapiens
Source: Enrichr library Jensen DISEASES
Set type: genes associated with a disease
Resource: http://diseases.jensenlab.org/

Genes (14):
PEX19 TOE1 SERPINC1 CRP CYP2A7 PPBP VWF FKBP3 WDTC1 CYP2A13 PTGIR SELP ACE EDIL3

Gene list: Intermittent claudication
